Organism: Homo sapiens
Source: Harmonizome dataset GeneRIF Biological Term Annotations
Set type: biological term
Association: gene-biological term associations from literature-supported statements describing functions of genes
Measurement: association by literature curation

Genes (9):
LFNG, DLL3, ZSWIM6, HES7, FGFR2, EFTUD2, MMAA, EVC2, MESP2

Gene list: dysostosis
A bone development disease that results_in defective ossification of located_in bone. (Human Disease Ontology, DOID_1934)
